microRNA set: negative regulation of inward rectifier potassium channel activity (GO:1903609)
Species: Rattus norvegicus
Database: miEAA, GO Annotations mature

microRNAs (1):
- rno-miR-26a-5p
